# 46,XY sex reversal 8

Organism: Saccharomyces cerevisiae S288C
Source: Alliance of Genome Resources disease annotations
Evidence codes: IEA electronic annotation

A 46 XY sex reversal characterized by an XY karyotype, phenotypically female genitalia and failure to develop secondary sexual characteristics at puberty including menstruation that has material basis in homozygous or compound heterozygous mutation in the AKR1C2 gene on chromosome 10p15.1.

Associated genes (4):
- GCY1 (glycerol 2-dehydrogenase (NADP(+)) GCY1): implicated via orthology, IEA based on AKR1C2 (Hsa), AKR1C4 (Hsa)
- YPR1 (trifunctional aldehyde reductase/carbonyl reductase (NADPH)/glucose 1-dehydrogenase (NADP(+)) YPR1): implicated via orthology, IEA based on AKR1C2 (Hsa), AKR1C4 (Hsa)
- GRE3 (trifunctional aldehyde reductase/xylose reductase/glucose 1-dehydrogenase (NADP(+))): implicated via orthology, IEA based on AKR1C2 (Hsa), AKR1C4 (Hsa)
- YJR096W (aldo-keto reductase superfamily protein): implicated via orthology, IEA based on AKR1C2 (Hsa), AKR1C4 (Hsa)

Identifier: DOID:0111773
Synonyms: 46,XY DISORDER OF SEX DEVELOPMENT DUE TO TESTICULAR 17,20-DESMOLASE DEFICIENCY; male pseudohermaphroditism due to deficiency of testicular 17,20-desmolase; SRXY8; TDD
Parent terms: is a autosomal recessive disease; is a 46,XY complete gonadal dysgenesis
